# TBRG4

Organism: Homo sapiens
Source: Harmonizome dataset Pathway Commons Protein-Protein Interactions
Set type: interacting protein
Association: protein-protein associations from low-throughput or high-throughput protein-protein interaction data
Measurement: association by data aggregation

transforming growth factor beta regulator 4.  (NCBI Entrez Gene Database, 9238)

Genes (108):
- ACSL3 (acyl-CoA synthetase long chain family member 3)
- ARFGEF1 (ARF guanine nucleotide exchange factor 1)
- ARFGEF2 (ARF guanine nucleotide exchange factor 2)
- ASAP2 (ArfGAP with SH3 domain, ankyrin repeat and PH domain 2)
- ATAD3A (ATPase family AAA domain containing 3A)
- ATAD3B (ATPase family AAA domain containing 3B)
- ATP2A2 (ATPase sarcoplasmic/endoplasmic reticulum Ca2+ transporting 2)
- ATP2B1 (ATPase plasma membrane Ca2+ transporting 1)
- ATP5F1B (ATP synthase F1 subunit beta)
- ATP5PF (ATP synthase peripheral stalk subunit F6)
- ATXN10 (ataxin 10)
- BCAR1 (BCAR1 scaffold protein, Cas family member)
- BCAR3 (BCAR3 adaptor protein, NSP family member)
- BTRC (beta-transducin repeat containing E3 ubiquitin protein ligase)
- CAV1 (caveolin 1)
- CBL (Cbl proto-oncogene)
- CBLB (Cbl proto-oncogene B)
- CDCP1 (CUB domain containing protein 1)
- CDK1 (cyclin dependent kinase 1)
- CKAP4 (cytoskeleton associated protein 4)
- CNTNAP1 (contactin associated protein 1)
- CSE1L (chromosome segregation 1 like)
- CTNNA1 (catenin alpha 1)
- CTNND1 (catenin delta 1)
- CUL1 (cullin 1)
- CYB5R1 (cytochrome b5 reductase 1)
- DAGLB (diacylglycerol lipase beta)
- DNAJA1 (DnaJ heat shock protein family (Hsp40) member A1)
- DNAJA2 (DnaJ heat shock protein family (Hsp40) member A2)
- DNAJA3 (DnaJ heat shock protein family (Hsp40) member A3)
- EEF1A1 (eukaryotic translation elongation factor 1 alpha 1)
- EFNB1 (ephrin B1)
- EGFR (epidermal growth factor receptor)
- EIF2B3 (eukaryotic translation initiation factor 2B subunit gamma)
- EPHA2 (EPH receptor A2)
- EPHB4 (EPH receptor B4)
- ERBB2 (erb-b2 receptor tyrosine kinase 2)
- FBXW11 (F-box and WD repeat domain containing 11)
- FHL2 (four and a half LIM domains 2)
- GRB2 (growth factor receptor bound protein 2)
- H1-4 (H1.4 linker histone, cluster member)
- H2BC7 (H2B clustered histone 7)
- HADHA (hydroxyacyl-CoA dehydrogenase trifunctional multienzyme complex subunit alpha)
- HADHB (hydroxyacyl-CoA dehydrogenase trifunctional multienzyme complex subunit beta)
- HNRNPF (heterogeneous nuclear ribonucleoprotein F)
- HNRNPH1 (heterogeneous nuclear ribonucleoprotein H1)
- HNRNPK (heterogeneous nuclear ribonucleoprotein K)
- HSD17B12 (hydroxysteroid 17-beta dehydrogenase 12)
- HSP90AB1 (heat shock protein 90 alpha family class B member 1)
- HSPA1B (heat shock protein family A (Hsp70) member 1B)
- HSPA5 (heat shock protein family A (Hsp70) member 5)
- HSPA8 (heat shock protein family A (Hsp70) member 8)
- HSPA9 (heat shock protein family A (Hsp70) member 9)
- HSPB1 (heat shock protein family B (small) member 1)
- HSPD1 (heat shock protein family D (Hsp60) member 1)
- IPO9 (importin 9)
- KPNB1 (karyopherin subunit beta 1)
- KRT1 (keratin 1)
- KRT14 (keratin 14)
- KRT17 (keratin 17)
- KRT5 (keratin 5)
- KRT6A (keratin 6A)
- LRPPRC (leucine rich pentatricopeptide repeat containing)
- LRRC59 (leucine rich repeat containing 59)
- MTMR4 (myotubularin related protein 4)
- NEDD8 (NEDD8 ubiquitin like modifier)
- PEX19 (peroxisomal biogenesis factor 19)
- PIP4P1 (phosphatidylinositol-4,5-bisphosphate 4-phosphatase 1)
- PKP2 (plakophilin 2)
- PPP2R5E (protein phosphatase 2 regulatory subunit B'epsilon)
- PREB (prolactin regulatory element binding)
- PTK2 (protein tyrosine kinase 2)
- PTK2B (protein tyrosine kinase 2 beta)
- PTN (pleiotrophin)
- PXN (paxillin)
- RANBP1 (RAN binding protein 1)
- RANBP2 (RAN binding protein 2)
- RTN3 (reticulon 3)
- RTN4 (reticulon 4)
- S100A11 (S100 calcium binding protein A11)
- SCAMP3 (secretory carrier membrane protein 3)
- SFN (stratifin)
- SGPL1 (sphingosine-1-phosphate lyase 1)
- SHC1 (SHC adaptor protein 1)
- SKP1 (S-phase kinase associated protein 1)
- SLC25A3 (solute carrier family 25 member 3)
- SLC25A5 (solute carrier family 25 member 5)
- SLC27A4 (solute carrier family 27 member 4)
- SLC3A2 (solute carrier family 3 member 2)
- SLIRP (SRA stem-loop interacting RNA binding protein)
- STAT3 (signal transducer and activator of transcription 3)
- TMEM192 (transmembrane protein 192)
- TNK2 (tyrosine kinase non receptor 2)
- TRIM29 (tripartite motif containing 29)
- TSC22D1 (TSC22 domain family member 1)
- TUBA1A (tubulin alpha 1a)
- TUBB (tubulin beta class I)
- TXN (thioredoxin)
- UBB (ubiquitin B)
- UBC (ubiquitin C)
- XPO1 (exportin 1)
- XPO4 (exportin 4)
- XPO5 (exportin 5)
- XPOT (exportin for tRNA)
- YES1 (YES proto-oncogene 1, Src family tyrosine kinase)
- YWHAE (tyrosine 3-monooxygenase/tryptophan 5-monooxygenase activation protein epsilon)
- YWHAQ (tyrosine 3-monooxygenase/tryptophan 5-monooxygenase activation protein theta)
- YWHAZ (tyrosine 3-monooxygenase/tryptophan 5-monooxygenase activation protein zeta)

Link: http://www.ncbi.nlm.nih.gov/gene/9238
